Organism: Canis lupus familiaris
Source: Gene Ontology annotations
Aspect: biological process
Evidence codes: IBA biological aspect of ancestor; IEA electronic annotation

Genes annotated directly (2):
- HPSE (heparanase): involved in, IEA
- NAGLU (N-acetyl-alpha-glucosaminidase): involved in, IBA

Further genes annotated to more specific terms (7):
ANGPT1, GLCE, IDUA, NDST1, NDST2, NDST3, NDST4

GO term: heparin proteoglycan metabolic process
The chemical reactions and pathways involving heparin proteoglycans, which consist of a core protein linked to a heparin glycosaminoglycan. The heparin chain is composed of the repeating disaccharide unit beta-(1,4)-N-acetyl-D-glucosamine-alpha-(1,4)-hexuronic acid, the former being either sulfated or deacetylated on its amino group as well as sulfated on one of its hydroxyl groups, and the latter being e a mixture of sulfated and nonsulfated D-glucuronic and L-iduronic acids. Heparin is similar to heparan sulfate but it contains more N-sulfate and O-sulfate groups. Heparin proteoglycans are stored selectively in the secretory granules of mammalian mast cells.
Identifier: GO:0030202
Synonyms: heparin metabolism
Parent terms: is a proteoglycan metabolic process
Child terms with annotated genes: heparin proteoglycan biosynthetic process (6); heparin proteoglycan catabolic process (1)
